PD179492
Homo sapiens, Probes & Drugs

Targets (4):
- OPRK1 (opioid receptor kappa 1): cellular pActivity 6.09
- OPRL1 (opioid related nociceptin receptor 1): cellular pActivity 7.96
- OPRM1 (opioid receptor mu 1): cellular pActivity 7.13
- OPRD1 (opioid receptor delta 1): cellular pActivity 5.78
